Organism: Rattus norvegicus
Source: miEAA, GO Annotations mature

microRNAs (3):
rno-miR-17-5p rno-miR-132-3p rno-miR-132-5p

microRNA set: negative regulation of intrinsic apoptotic signaling pathway (GO:2001243)
